Organism: Homo sapiens
Source: Probes & Drugs

Targets (18):
- AMPC: biochemical pActivity 4.25
- APBA1 (amyloid beta precursor protein binding family A member 1): biochemical pActivity 5.0
- BLM (BLM RecQ like helicase): biochemical pActivity 5.27
- CACNA1B (calcium voltage-gated channel subunit alpha1 B): biochemical pActivity 5.0
- DUSP3 (dual specificity phosphatase 3): biochemical pActivity 5.74
- DUSP6 (dual specificity phosphatase 6): biochemical pActivity 4.56
- ERVW-1 (endogenous retrovirus group W member 1, envelope): biochemical pActivity 4.82
- FBXO3 (F-box protein 3): biochemical pActivity 4.8
- FFP: biochemical pActivity 4.35
- KDM4E (lysine demethylase 4E): biochemical pActivity 4.65
- MAPT (microtubule associated protein tau): biochemical pActivity 5.42
- MCL1 (MCL1 apoptosis regulator, BCL2 family member): biochemical pActivity 6.05
- NPC1 (NPC intracellular cholesterol transporter 1): biochemical pActivity 5.9
- PKM (pyruvate kinase M1/2): biochemical pActivity 5.7
- PTPN12 (protein tyrosine phosphatase non-receptor type 12): biochemical pActivity 6.48
- PTPN22 (protein tyrosine phosphatase non-receptor type 22): biochemical pActivity 6.24
- PTPN7 (protein tyrosine phosphatase non-receptor type 7): biochemical pActivity 6.71
- RECQL (RecQ like helicase): biochemical pActivity 5.05

Compound: PD086019
